Organism: Mus musculus
Source: Enrichr library miRTarBase 2017
Set type: experimentally supported targets of a microRNA
Resource: http://mirtarbase.mbc.nctu.edu.tw/

Genes (179):
Abcd2, Abitram, Abl2, Adarb1, Adsl, Agtrap, Aida, Aim2, Ankrd37, Arl16, Asxl2, Auts2, B4galt6, Bri3bp, Btaf1, Btc, C3ORF33, C4ORF46, C8ORF34, C9ORF64, Ca5a, Ca5b, Camk4, Cand2, Ccdc167,
Ccdc78, Cd22, Cd300a, Cd8b1, Cdc37l1, Chek2, Chic1, Chrnb4, Clmn, Cpm, Csf2rb, Csf3r, Cxcl11, Ddx3y, Dele1, Dennd4c, Dkc1, Dnlz, E4f1, Efr3b, Elf1, Emc8, Epg5, Ercc4, Erich1,
F2r, Fbxl3, Fbxo22, Ftsj1, Gabpb1, Gad2, Gemin8, Gga2, Glrx2, Glyctk, Cycs, Gna15, Gnal, Gpr157, Gprc5c, Grm1, Haus2, Hecw1, Hltf, Homer2, Htt, Hyal1, Hykk, Ifngr2, Iho1,
Il11, Il1rl1, Inip, Ints6, Kcnj5, Kcnn1, Kdm7a, Kdsr, Kif5b, Sco1, Kremen2, Lpl, Lrrc3, Lrrc8e, Lsm11, Lsm6, Magt1, Mau2, Mc1r, Mdp1, Med16, METTL2A, Mlh3, Mob4, Mpp7,
Mprip, Mpv17, Mrpl19, Mrpl45, Myo1e, Mysm1, Nav1, Ndufaf7, Nek7, Nol10, Npy1r, Nudt19, Nwd1, Ogdh, Pbxip1, Pdpk1, Pdzd2, Peli2, Pigh, Pik3c2a, Pla2g2d, Prkcb, Pkd2, Psmb11, Ptpn7,
Pwwp2a, Pxmp4, Rab27a, Rab27b, Rad51d, Rangap1, Rhag, Rhbdl2, Rmi2, Rnf168, Rpl7l1, Rprd1a, Samd8, Sass6, Slc23a1, Slc25a34, Slc35g1, Rft1, Slc6a2, Snx30, Syt11, Taf1, Taf1a, Tbc1d24, Tcea1,
Timm17b, Tmem245, Tmem69, Tmlhe, Tns4, Tprkb, Trim39, Trip4, Ttc38, Ube4a, Ubxn2a, Ubxn8, Urb2, Usp45, Uvrag, Wnt2b, Xcr1, Ybey, Yeats2, Zbtb9, Zfp316, Zfp329, Zfp553, Zfyve27, Zmym5,
ZNF226, ZNF397, ZNF471, Zzz3

Set: mmu-miR-5125
